# eukaryotic 48S preinitiation complex (GO:0033290)

Organism: Homo sapiens
Source: miEAA, GO Annotations indirect mature

microRNAs (99):
hsa-miR-106a-5p, hsa-miR-106b-5p, hsa-miR-10a-5p, hsa-miR-10b-5p, hsa-miR-1180-3p, hsa-miR-1237-5p, hsa-miR-1252-5p, hsa-miR-130b-5p, hsa-miR-137-3p, hsa-miR-16-5p, hsa-miR-17-5p, hsa-miR-186-5p, hsa-miR-1914-3p, hsa-miR-192-5p, hsa-miR-193b-3p, hsa-miR-2054, hsa-miR-20a-5p, hsa-miR-20b-5p, hsa-miR-21-5p, hsa-miR-2117, hsa-miR-222-3p, hsa-miR-25-3p, hsa-miR-302a-3p, hsa-miR-302b-3p, hsa-miR-302b-5p,
hsa-miR-302c-3p, hsa-miR-302d-3p, hsa-miR-302d-5p, hsa-miR-302e, hsa-miR-30a-3p, hsa-miR-30a-5p, hsa-miR-30b-5p, hsa-miR-30c-5p, hsa-miR-30d-3p, hsa-miR-30e-3p, hsa-miR-3150b-3p, hsa-miR-3160-3p, hsa-miR-3184-5p, hsa-miR-32-5p, hsa-miR-363-3p, hsa-miR-367-3p, hsa-miR-3691-3p, hsa-miR-372-3p, hsa-miR-373-3p, hsa-miR-375-3p, hsa-miR-376b-5p, hsa-miR-376c-5p, hsa-miR-3973, hsa-miR-423-5p, hsa-miR-4273,
hsa-miR-4282, hsa-miR-4328, hsa-miR-4451, hsa-miR-4488, hsa-miR-4653-3p, hsa-miR-4666b, hsa-miR-4677-5p, hsa-miR-4689, hsa-miR-4697-5p, hsa-miR-4704-5p, hsa-miR-4720-3p, hsa-miR-4753-3p, hsa-miR-4777-3p, hsa-miR-4784, hsa-miR-4804-3p, hsa-miR-5011-3p, hsa-miR-5194, hsa-miR-519d-3p, hsa-miR-520a-3p, hsa-miR-520b-3p, hsa-miR-520c-3p, hsa-miR-520d-3p, hsa-miR-520e-3p, hsa-miR-520f-3p, hsa-miR-520g-3p,
hsa-miR-520h, hsa-miR-526b-3p, hsa-miR-548c-3p, hsa-miR-548e-5p, hsa-miR-554, hsa-miR-6076, hsa-miR-627-3p, hsa-miR-660-5p, hsa-miR-6734-5p, hsa-miR-6738-5p, hsa-miR-6739-3p, hsa-miR-6797-3p, hsa-miR-6805-5p, hsa-miR-6809-3p, hsa-miR-6850-3p, hsa-miR-6858-5p, hsa-miR-7156-5p, hsa-miR-7160-5p, hsa-miR-8060, hsa-miR-8068, hsa-miR-875-5p, hsa-miR-92a-3p, hsa-miR-92b-3p, hsa-miR-93-5p
